# negative regulation of secretion of lysosomal enzymes (GO:0090341)

Organism: Mus musculus
Source: miEAA, GO Annotations indirect mature

microRNAs (15):
- mmu-miR-1930-5p
- mmu-miR-155-5p
- mmu-miR-16-5p
- mmu-miR-195a-5p
- mmu-miR-1907
- mmu-miR-15a-5p
- mmu-miR-497a-5p
- mmu-miR-3074-5p
- mmu-miR-322-5p
- mmu-miR-15b-5p
- mmu-miR-3473c
- mmu-miR-1199-5p
- mmu-miR-136-5p
- mmu-miR-3093-5p
- mmu-miR-3102-3p
